Gene set: Medication gliclazide 20003 1140874744
Species: Homo sapiens
Database: Enrichr library UK Biobank GWAS v1
Set type: genes mapped to variants associated with a trait
Resource: https://www.ukbiobank.ac.uk/tag/gwas/

Genes (11):
- KCNQ1 (potassium voltage-gated channel subfamily Q member 1)
- TCF7L2 (transcription factor 7 like 2)
- SPRY2 (sprouty RTK signaling antagonist 2)
- TJAP1 (tight junction associated protein 1)
- SGCD (sarcoglycan delta)
- PROX1 (prospero homeobox 1)
- SLX9 (SLX9 ribosome biogenesis factor)
- TLE1 (TLE family member 1, transcriptional corepressor)
- CCND2 (cyclin D2)
- SPPL3 (signal peptide peptidase like 3)
- NEUROG3 (neurogenin 3)
